PD243694
Homo sapiens, Probes & Drugs

Targets (4):
- JAK1 (Janus kinase 1): cellular pActivity 5.14
- JAK2 (Janus kinase 2): cellular pActivity 6.31
- JAK3 (Janus kinase 3): cellular pActivity 6.02
- TYK2 (tyrosine kinase 2): cellular pActivity 6.12
